Disease: Idiopathic Interstitial Pneumonias
Species: Homo sapiens
Database: DisGeNET, all sources
UMLS: C2350236
Class: Disease or Syndrome

Score below 0.1, mostly text-mined (64):
IL4, IL13, MUC1, MUC5B, HNF4A, SFTPC, SFTPD, FAM13A, ANGPT2, BMP3, CD34, CHI3L1, CRP, VCAN, CCN2, DCN, DSG3, EGFR, ELANE, HNRNPD, IFNG, IL4R, IL13RA2, MPO, NUCLEOLIN,
OVGP1, SERPINE1, PARN, PCBP2, PPARG, PTBP1, PTEN, PTPRC, CCL2, CCL7, CCL18, SDC4, CXCL12, SELE, TERC, TERT, TGFB1, THBD, TIAL1, NKX2-1, USF2, CXCR4, RECK, CD163, CXCL13,
POSTN, PSIP1, SRRM2, RBMS3, FOXP3, PI15, RTEL1, TLR9, PNO1, MAK16, RTKN2, MUC21, SFTPA1, SFTPA2
